Gene set: PMC6190866 F6
Species: Homo sapiens
Database: Enrichr library PFOCR Pathways 2023
Study: PMC6190866
Set type: genes read from a pathway figure of a published paper
Resource: https://pfocr.wikipathways.org/

Genes (43):
ACSBG2 ACVR2A ADAMTS5 ADPRM ALDH1A3 APC2 APCDD1 CAB39L CALN1 CEBPB CHAC1 CPED1 DAAM2 DIO2 DKK3 DTX2 FDPS FMO3 FOXC2 GGT1 GRAP HDAC9 HLF HTRA1 ID1
ID4 IL11 INAFM2 JDP2 LSS LUM MAFK MSMO1 NFATC2 OSBPL7 PAPSS2 PCDH18 PIM3 POSTN PSRC1 RASA4 RBM12 RSPO1
